# ZFP36L2

Organism: Homo sapiens
Source: miEAA, NPInter mature

microRNAs (119):
- hsa-miR-1-3p
- hsa-miR-101-3p
- hsa-miR-106a-3p
- hsa-miR-106b-3p
- hsa-miR-10b-3p
- hsa-miR-1224-3p
- hsa-miR-1262
- hsa-miR-1265
- hsa-miR-1275
- hsa-miR-1283
- hsa-miR-1290
- hsa-miR-1297
- hsa-miR-132-3p
- hsa-miR-134-5p
- hsa-miR-138-1-3p
- hsa-miR-138-2-3p
- hsa-miR-139-3p
- hsa-miR-140-3p
- hsa-miR-142-3p
- hsa-miR-143-3p
- hsa-miR-144-3p
- hsa-miR-150-3p
- hsa-miR-155-3p
- hsa-miR-17-3p
- hsa-miR-181a-3p
- hsa-miR-181b-5p
- hsa-miR-181c-3p
- hsa-miR-181d-5p
- hsa-miR-186-3p
- hsa-miR-187-3p
- hsa-miR-188-3p
- hsa-miR-200b-3p
- hsa-miR-200c-3p
- hsa-miR-205-3p
- hsa-miR-2053
- hsa-miR-206
- hsa-miR-20a-3p
- hsa-miR-20b-3p
- hsa-miR-21-3p
- hsa-miR-2110
- hsa-miR-2113
- hsa-miR-212-3p
- hsa-miR-22-3p
- hsa-miR-224-3p
- hsa-miR-2355-5p
- hsa-miR-23a-3p
- hsa-miR-23b-3p
- hsa-miR-26a-2-3p
- hsa-miR-26b-3p
- hsa-miR-30c-2-3p
- hsa-miR-3118
- hsa-miR-3140-3p
- hsa-miR-3143
- hsa-miR-3148
- hsa-miR-3153
- hsa-miR-3154
- hsa-miR-3160-3p
- hsa-miR-3163
- hsa-miR-3164
- hsa-miR-3174
- hsa-miR-323a-3p
- hsa-miR-33a-3p
- hsa-miR-371a-3p
- hsa-miR-378a-3p
- hsa-miR-378b
- hsa-miR-378c
- hsa-miR-378d
- hsa-miR-378e
- hsa-miR-378f
- hsa-miR-378h
- hsa-miR-378i
- hsa-miR-380-3p
- hsa-miR-422a
- hsa-miR-4260
- hsa-miR-4262
- hsa-miR-4263
- hsa-miR-4271
- hsa-miR-4272
- hsa-miR-4277
- hsa-miR-4282
- hsa-miR-429
- hsa-miR-432-3p
- hsa-miR-4326
- hsa-miR-4329
- hsa-miR-4465
- hsa-miR-513c-5p
- hsa-miR-514b-3p
- hsa-miR-515-3p
- hsa-miR-519d-3p
- hsa-miR-520d-3p
- hsa-miR-524-3p
- hsa-miR-526b-3p
- hsa-miR-543
- hsa-miR-545-3p
- hsa-miR-548c-3p
- hsa-miR-548q
- hsa-miR-548t-5p
- hsa-miR-549a-3p
- hsa-miR-556-3p
- hsa-miR-563
- hsa-miR-578
- hsa-miR-582-3p
- hsa-miR-584-5p
- hsa-miR-590-3p
- hsa-miR-606
- hsa-miR-613
- hsa-miR-616-3p
- hsa-miR-618
- hsa-miR-625-3p
- hsa-miR-637
- hsa-miR-656-3p
- hsa-miR-659-3p
- hsa-miR-670-3p
- hsa-miR-770-5p
- hsa-miR-876-3p
- hsa-miR-888-3p
- hsa-miR-9-3p
- hsa-miR-921
- hsa-miR-93-3p
